Organism: Danio rerio
Source: Gene Ontology annotations
Aspect: biological process
Evidence codes: IBA biological aspect of ancestor

Genes annotated directly (2):
- hmox2b: involved in, IBA
- hmox1a: involved in, IBA

GO term: heme catabolic process
The chemical reactions and pathways resulting in the breakdown of heme, any compound of iron complexed in a porphyrin (tetrapyrrole) ring.
Identifier: GO:0042167
Synonyms: haem catabolic process; haem catabolism; heme breakdown; heme catabolism; heme degradation
Parent terms: is a porphyrin-containing compound catabolic process; is a heme metabolic process; is a pigment catabolic process
